Organism: Homo sapiens
Source: miEAA, NPInter mature

microRNAs (7):
hsa-miR-105-3p, hsa-miR-302b-3p, hsa-miR-302d-3p, hsa-miR-31-3p, hsa-miR-4254, hsa-miR-552-3p, hsa-miR-663b

microRNA set: ZNF74
